# proteolysis involved in cellular protein catabolic process (GO:0051603)

Organism: Drosophila melanogaster
Source: FlyEnrichr library GO Biological Process GeneRIF
Set type: genes linked to the term through PubMed papers that mention both

Genes (16):
- ci (cubitus interruptus)
- clu (clueless)
- dap (dacapo)
- Dd (Dullard)
- Desat1 (Desaturase 1)
- dpp (decapentaplegic)
- eff (effete)
- hh (hedgehog)
- l(2)gd1 (lethal (2) giant discs 1)
- Marf (Mitochondrial assembly regulatory factor)
- par-1 (par-1)
- park (parkin)
- Pink1 (PTEN-induced putative kinase 1)
- Rbf (Retinoblastoma-family protein)
- tau (tau)
- TER94 (Transitional endoplasmic reticulum 94)
